GO term: carnitine transport
Species: Gallus gallus
Database: Gene Ontology annotations
Description: The directed movement of carnitine into, out of or within a cell, or between cells, by means of some agent such as a transporter or pore. Carnitine is a compound that participates in the transfer of acyl groups across the inner mitochondrial membrane.
Identifier: GO:0015879
Synonyms: vitamin Bt transport
Parent terms: is a amino-acid betaine transport
Child terms with annotated genes: (R)-carnitine transport (2); carnitine transmembrane transport (7)
Aspect: biological process
Evidence codes: IEA electronic annotation

Genes annotated directly (3):
- DDO (D-aspartate oxidase): involved in, IEA
- SLC22A4 (solute carrier family 22 member 4): involved in, IEA
- SLC22A5 (solute carrier family 22 member 5): involved in, IEA

Further genes annotated to more specific terms (4):
- SLC16A9 (solute carrier family 16 member 9)
- PDZK1P1 (PDZ domain containing 1 pseudogene 1)
- SLC6A14 (solute carrier family 6 member 14)
- SLC25A20 (solute carrier family 25 member 20)
